Gene set: PMC3536343 F1
Species: Homo sapiens
Database: Enrichr library PFOCR Pathways 2023
Study: PMC3536343
Set type: genes read from a pathway figure of a published paper
Resource: https://pfocr.wikipathways.org/

Genes (12):
- EEF2K (eukaryotic elongation factor 2 kinase)
- PTEN (phosphatase and tensin homolog)
- TSC1 (TSC complex subunit 1)
- DEPTOR (DEP domain containing MTOR interacting protein)
- MTOR (mechanistic target of rapamycin kinase)
- EEF2 (eukaryotic translation elongation factor 2)
- RPS6 (ribosomal protein S6)
- RHEB (Ras homolog, mTORC1 binding)
- TSC2 (TSC complex subunit 2)
- PDCD4 (programmed cell death 4)
- MAF1 (MAF1 negative regulator of RNA polymerase III)
- PDK1 (pyruvate dehydrogenase kinase 1)
